Organism: Xenopus laevis
Source: Gene Ontology annotations
Aspect: biological process
Evidence codes: IEA electronic annotation

Genes annotated directly: acts upstream of or within, IEA (7):
- dnase1.L (deoxyribonuclease I L homeolog)
- dnase1l1.S (deoxyribonuclease I-like 1 S homeolog)
- dnase1l2.L (deoxyribonuclease I-like 2 L homeolog)
- dnase1l2.S (deoxyribonuclease I-like 2 S homeolog)
- dnase1l3.L (deoxyribonuclease 1l3 L homeolog)
- dnase1l3.S (deoxyribonuclease 1l3 S homeolog)
- mus81.L (MUS81 structure-specific endonuclease subunit L homeolog)

Further genes annotated to more specific terms (1):
- dffb.S (DNA fragmentation factor, 40kDa, beta polypeptide (caspase-activated DNase) S homeolog)

GO term: DNA catabolic process
The cellular DNA metabolic process resulting in the breakdown of DNA, deoxyribonucleic acid, one of the two main types of nucleic acid, consisting of a long unbranched macromolecule formed from one or two strands of linked deoxyribonucleotides, the 3'-phosphate group of each constituent deoxyribonucleotide being joined in 3',5'-phosphodiester linkage to the 5'-hydroxyl group of the deoxyribose moiety of the next one.
Identifier: GO:0006308
Synonyms: DNA breakdown; DNA catabolism; DNA degradation
Parent terms: is a DNA metabolic process; is a nucleic acid catabolic process
Child terms with annotated genes: apoptotic DNA fragmentation (1)
